Organism: Homo sapiens
Source: DIANA-TarBase v9

Targets supported by HITS-CLIP (212):
FOXP2, RANBP2, ZRANB1, ENSG00000285238, ANO1, ANKRD17, IL6ST, GRIK1, KIFAP3, TTBK2, GPRASP2, MAGI1, PHF2, ADCY6, RFX3, ZBTB1, ZNF654, CPNE8, SETD1B, KLF6, ENSG00000287856, DDIT3, ITSN2, SLC5A3, ENSG00000286132,
PRKCE, NRXN3, FAM168A, PIGK, PREX2, SERTAD1, FAM149B1, COG3, SYNE1, PLIN2, ANK3, DSE, SPTY2D1, UGT8, DLG2, TF, ELAVL2, HSD17B8, KIF3C, DNAH17, EFHC1, KLHL2, CHGA, ITCH, ZNF133,
C2CD5, RSBN1, RMND5A, AGK, ACSL5, BSN, SOX1, HIPK3, NSD3, MYOM2, YOD1, GPRASP3, GRIN2B, ENSG00000286098, RTN4RL1, CEP170, LEMD3, ANKMY2, TIAM2, PPP1R16B, PCDH18, RBM27, PROX1, MBD5, SREK1,
NFIX, OLFM2, TRAPPC9, TRIM2, ARMCX5-GPRASP2, GRIA2, DCK, DYNC2H1, WDR47, POLK, ETV1, RBM27-POU4F3, LARS2, SAMD9, SRGAP3, CAMK2G, GATAD2B, TUT4, TIPARP, SORL1, GPR158, EXD2, ANO4, STMN2, KBTBD6,
ASTN1, SLIT1, LPGAT1, TLCD4, PPP3CB, VPS13C, MBOAT2, CHUK, NUDT9, SLC4A8, SLC6A15, SOX7, SPARC, LPP, ZNF292, RALGAPB, POFUT2, PLEKHA3, INTS3, LRP8, NTM, CLSTN3, RUFY3, ENC1, INTS2,
ZDHHC17, KCTD20, BMERB1, BMPR2, DAGLA, TBCC, CRNKL1, SPRED2, EP300, HNRNPLL, DIS3L, ATRNL1, DYNC1H1, ZC3H6, ZNF426, NECAP1, ST8SIA3, FSTL4, ENSG00000256500, ZNF623, NBEA, RGS17, SORCS3, NUDCD3, TRIM68,
OPCML, COG7, AHCTF1, TP53INP2, NARF, ARHGEF18, ZMAT1, UBR3, LIG3, GRIA3, ARFGEF1, AK5, ENSG00000285446, LRP1B, CSMD1, HERC1, PI4K2A, STX2, TTLL7, TJP1, PPIL4, APOLD1, AKAP11, BTD, USP24,
ABHD13, ZNF770, STK38L, HCN1, DNAJC18, DACH2, FZD3, ZNF106, SCFD2, TCHP, KLHL24, IMPACT, PDCD7, KSR2, ZNF844, GPRIN3, LGR5, ZNF302, NAA15, TIA1, INTU, SORBS1, GRID1, PLCB1, UNC80,
FLT1, STAG1, PRKAR2B, ROCK1, SFXN3, CTNND2, LYSMD3, FRMD3, CBLB, ARL14EP, FHDC1, POU2F1

Targets supported by HITS-CLIP, sRNA-Seq (148):
SON ADSS2 TARDBP DDX47 PPP4R2 SAP18 PSMB3 GJA1 BCAR1 ERH MSH6 TXNRD1 HNRNPH3 NIPBL ATP6V1A COPG1 PPP1R12A RPL23A CLTC DST SLU7 SETD5 FGF2 NOP2 STAT6
CAMK2D LAMC1 MSI2 TGFBR2 BUB3 HSPA4 SEC31A GRAMD1B ATP2B1 OLA1 NEO1 PPP4R3B TTC1 SCCPDH ATL2 APPBP2 SSU72 RBM26 CAND1 EGLN1 BIN1 GOLGA8A HNRNPA3 AMD1 RDX
SART3 PRKAR1A RAC1 HGS SEPTIN2 MAPKAPK2 SMC3 THBS1 DERL2 CMAS SRP68 TMSB10 VAMP7 SMG5 STXBP1 TIMM9 SREBF1 ATG3 APEX1 PAFAH1B1 KATNBL1 DNASE1L1 NT5DC2 UBR4 SELENOT
COL4A1 USP14 GAPDH MNAT1 BTG3 TMED9 MACROH2A1 NAMPT ADAM10 ERGIC2 DBNL CLPTM1 TXNL4A NIPA2 SPTAN1 GLS CLDND1 ABHD2 IGF1R PGRMC1 LONP1 RAB6A LASP1 EIF3L CRTAP
SBDS MYO1B XPO7 UBE2E1 HSPH1 PDLIM5 MACF1 EID1 SMS PREX1 MATR3 ITPRID2 MRPS18A APLP2 TM9SF3 MAP2K1 OGA TBCA TUBB2A TXNIP PRKDC EEF1A2 SH3GLB2 HDAC3 AHCYL1
NUP98 ACOT7 LRPPRC WAC CDH13 UCHL5 TPT1 MGMT RAB5B STRBP EIF3M NDUFB10 PPFIBP1 NBR1 PSMD1 RAN ESRP2 PLEC TRIM37 CSGALNACT1 ACAD9 USP7 NSD2

Targets supported by Luciferase Reporter Assay (1):
NTRK3

microRNA: hsa-miR-485-3p
